Organism: Homo sapiens
Source: Rat Genome Database disease ontology annotations
Evidence codes: EXP inferred from experiment; IAGP association of genotype and phenotype; ISS sequence or structural similarity

Genes annotated directly (2):
- MID1 (midline 1): IAGP from ClinVar; IAGP from ClinVar PMID:11030761; IAGP from ClinVar PMID:25741868
- SPECC1L (sperm antigen with calponin homology and coiled-coil domains 1 like): EXP from CTD; IAGP from OMIM; ISS from MouseDO

Disease: Teebi hypertelorism syndrome 1
A Teebi hypertelorism syndrome that has material basis in mutation in heterozygous mutation in the SPECC1L gene on chromosome 22q11.2 or heterozygous deletion at chromosome 22q11.2.
Identifier: DOID:0080698
Synonyms: autosomal dominant Opitz syndrome (ADOS); BBB syndrome; chromosome 22q11.2 deletion syndrome, Opitz phenotype; GBBB2; G SYNDROME; Hypospadias-Dysphagia Syndrome
Parent terms: is a autosomal dominant disease; is a Teebi hypertelorism syndrome
